ATP:ADP antiporter activity (GO:0005471)
Mus musculus, miEAA, GO Annotations indirect mature

microRNAs (2):
mmu-miR-340-5p, mmu-let-7b-5p
